Gene list: HP_RETINAL_PIGMENT_EPITHELIAL_ATROPHY
Species: Homo sapiens
Database: MSigDB 2026.2.Hs, Human Phenotype Ontology
Description: Retinal pigment epithelial atrophy. A nonspecific term denoting wasting, especially as a result of degeneration, of the retinal pigment epithelium (RPE). [https://orcid.org/0000-0002-0736-9199]
Exact source: HP:0007722

Members (49):
- ABCA4 (ATP binding cassette subfamily A member 4)
- ALDH3A2 (aldehyde dehydrogenase 3 family member A2)
- ALMS1 (ALMS1 centrosome and basal body associated protein)
- ATF6 (activating transcription factor 6)
- BEST1 (bestrophin 1)
- C1QTNF5 (C1q and TNF related 5)
- CABP4 (calcium binding protein 4)
- CDHR1 (cadherin related family member 1)
- CFAP20 (cilia and flagella associated protein 20)
- CNGA3 (cyclic nucleotide gated channel subunit alpha 3)
- CNGB3 (cyclic nucleotide gated channel subunit beta 3)
- CRX (cone-rod homeobox)
- CYP4V2 (cytochrome P450 family 4 subfamily V member 2)
- ELOVL4 (ELOVL fatty acid elongase 4)
- GNAT2 (G protein subunit alpha transducin 2)
- IDH3A (isocitrate dehydrogenase (NAD(+)) 3 catalytic subunit alpha)
- IDH3G (isocitrate dehydrogenase (NAD(+)) 3 non-catalytic subunit gamma)
- IFT43 (intraflagellar transport 43)
- IMPG2 (interphotoreceptor matrix proteoglycan 2)
- KCNJ13 (potassium inwardly rectifying channel subfamily J member 13)
- KIAA1549 (KIAA1549)
- LCA5 (lebercilin LCA5)
- LRAT (lecithin retinol acyltransferase)
- MFRP (membrane frizzled-related protein)
- NRL (neural retina leucine zipper)
- OFD1 (OFD1 centriole and centriolar satellite protein)
- OTX2 (orthodenticle homeobox 2)
- PDE6C (phosphodiesterase 6C)
- PDE6H (phosphodiesterase 6H)
- PNPLA6 (patatin like domain 6, lysophospholipase)
- PROM1 (prominin 1)
- PRPF6 (pre-mRNA processing factor 6)
- PRPH2 (peripherin 2)
- RDH11 (retinol dehydrogenase 11)
- RDH8 (retinol dehydrogenase 8)
- RLBP1 (retinaldehyde binding protein 1)
- RPE65 (retinoid isomerohydrolase RPE65)
- RPGR (retinitis pigmentosa GTPase regulator)
- RS1 (retinoschisin 1)
- SAMD7 (sterile alpha motif domain containing 7)
- SNRNP200 (small nuclear ribonucleoprotein U5 subunit 200)
- SPATA7 (spermatogenesis associated 7)
- TIMP3 (TIMP metallopeptidase inhibitor 3)
- TLCD3B (TLC domain containing 3B)
- TOPORS (TOP1 binding arginine/serine rich protein, E3 ubiquitin ligase)
- TRNT1 (tRNA nucleotidyl transferase 1)
- TUB (TUB bipartite transcription factor)
- VCAN (versican)
- ZNF408 (zinc finger protein 408)
